# canonical Wnt signaling pathway (GO:0060070)

Organism: Rattus norvegicus
Source: miEAA, GO Annotations indirect mature

microRNAs (17):
rno-miR-31a-5p, rno-miR-200a-3p, rno-miR-101a-3p, rno-miR-21-5p, rno-miR-26a-5p, rno-miR-132-3p, rno-miR-26b-5p, rno-miR-146a-5p, rno-miR-212-3p, rno-miR-135a-5p, rno-miR-378a-3p, rno-miR-21-3p, rno-miR-19b-3p, rno-miR-351-5p, rno-miR-146b-5p, rno-miR-144-3p, rno-miR-216a-5p
